Organism: Homo sapiens
Source: Harmonizome dataset NURSA Protein-Protein Interactions
Set type: interacting protein
Association: protein-protein associations by co-occurrence of proteins in complexes recovered using IP-MS
Measurement: protein complex by immuno-precipitation followed by mass spectrometry

Genes (10):
- H4C1 (H4 clustered histone 1)
- PFAS (phosphoribosylformylglycinamidine synthase)
- XXYLT1 (xyloside xylosyltransferase 1)
- RTF2 (replication termination factor 2)
- HS3ST3A1 (heparan sulfate-glucosamine 3-sulfotransferase 3A1)
- ATE1 (arginyltransferase 1)
- WDHD1 (WD repeat and HMG-box DNA binding protein 1)
- EEF1B2 (eukaryotic translation elongation factor 1 beta 2)
- VASP (vasodilator stimulated phosphoprotein)
- RAB5B (RAB5B, member RAS oncogene family)

Gene set: RAB5C
RAB5C, member RAS oncogene family. Members of the Rab protein family are small GTPases of the Ras superfamily that are thought to ensure fidelity in the process of docking and/or fusion of vesicles with their correct acceptor compartment (Han et al., 1996 [PubMed 8646882]).[supplied by OMIM, Nov 2010] (NCBI Entrez Gene Database, 5878)
Link: http://www.ncbi.nlm.nih.gov/gene/5878
